Structure: foregut-midgut junction endoderm
Species: Mus musculus
Database: Alliance of Genome Resources curated wild-type expression
Identifier: EMAPA:18403
Parent terms: is a gut endoderm; part of foregut-midgut junction
Aspect: anatomical structure

Genes expressed here (15):
- Onecut1 (one cut domain, family member 1): (TS13, RNA in situ) PMID:12351178
- Fgfr2 (fibroblast growth factor receptor 2): (TS13, RNA in situ) PMID:25302779
- Nkx6-2 (NK6 homeobox 2): (TS13, knock-in reporter) PMID:16297379
- Neurog3 (neurogenin 3): (TS13, RNA in situ) PMID:18924236
- Fgfr4 (fibroblast growth factor receptor 4): (TS13, RNA in situ) PMID:25302779
- Nck2 (non-catalytic region of tyrosine kinase adaptor protein 2): (TS13, knock-in reporter) PMID:12808099
- Fgfr1 (fibroblast growth factor receptor 1): (TS13, RNA in situ) PMID:25302779
- Hs6st1 (heparan sulfate 6-O-sulfotransferase 1): (TS13, RNA in situ) PMID:15499561
- Prox1 (prospero homeobox 1): (TS13, knock-in reporter) PMID:12351178
- Pdx1 (pancreatic and duodenal homeobox 1): (TS13, immunohistochemistry) PMID:12971999; (TS13, knock-in reporter) PMID:18924236
- Onecut2 (one cut domain, family member 2): (TS13, RNA in situ) PMID:12971999
- Foxa2 (forkhead box A2): (TS13, RNA in situ) PMID:12351178
- Afp (alpha fetoprotein): (TS13, RNA in situ) PMID:25302779
- Hhex (hematopoietically expressed homeobox): (TS13, RNA in situ) PMID:12351178
- Hnf4a (hepatic nuclear factor 4, alpha): (TS13, RNA in situ) PMID:8052626
